CENPL
Homo sapiens, miEAA, miRTarBase mature

microRNAs (35):
hsa-miR-3163, hsa-miR-6754-3p, hsa-miR-1285-3p, hsa-miR-371a-5p, hsa-miR-6837-3p, hsa-miR-766-3p, hsa-miR-377-3p, hsa-miR-373-5p, hsa-miR-5699-3p, hsa-miR-216b-3p, hsa-miR-10a-5p, hsa-miR-4668-3p, hsa-miR-3187-5p, hsa-miR-10b-5p, hsa-miR-371b-5p, hsa-miR-8063, hsa-miR-4725-5p, hsa-miR-196a-3p, hsa-miR-6860, hsa-miR-4421, hsa-miR-508-5p, hsa-miR-4698, hsa-miR-616-5p, hsa-miR-1236-3p, hsa-miR-939-3p,
hsa-miR-612, hsa-miR-6720-5p, hsa-miR-339-5p, hsa-miR-661, hsa-miR-412-3p, hsa-miR-5189-5p, hsa-miR-372-5p, hsa-miR-6512-3p, hsa-miR-6515-3p, hsa-miR-216b-5p
